Organism: Mus musculus
Source: miEAA, miRWalk GO mature

microRNAs (10):
- mmu-let-7b-5p
- mmu-miR-149-5p
- mmu-miR-17-5p
- mmu-miR-200a-3p
- mmu-miR-206-3p
- mmu-miR-223-3p
- mmu-miR-24-3p
- mmu-miR-30e-5p
- mmu-miR-340-5p
- mmu-miR-758-3p

microRNA set: GO0017154 semaphorin receptor activity
